Organism: Homo sapiens
Source: miEAA, miRTarBase mature

microRNAs (32):
- hsa-miR-1249-5p
- hsa-miR-3150a-3p
- hsa-miR-6130
- hsa-miR-30c-1-3p
- hsa-miR-6129
- hsa-miR-548as-3p
- hsa-miR-9-5p
- hsa-miR-335-5p
- hsa-miR-4460
- hsa-miR-6090
- hsa-miR-149-3p
- hsa-miR-4728-5p
- hsa-miR-320a-3p
- hsa-miR-6825-5p
- hsa-miR-1343-5p
- hsa-miR-3926
- hsa-miR-6883-5p
- hsa-miR-1296-3p
- hsa-miR-324-5p
- hsa-miR-4510
- hsa-miR-939-5p
- hsa-miR-4727-3p
- hsa-miR-6763-5p
- hsa-miR-149-5p
- hsa-miR-3175
- hsa-miR-6797-5p
- hsa-miR-320c
- hsa-miR-455-3p
- hsa-miR-6133
- hsa-miR-491-5p
- hsa-miR-6785-5p
- hsa-miR-6127

microRNA set: DYRK1B
